# GDP binding

Organism: Candida parapsilosis CDC317
Source: Gene Ontology annotations
Aspect: molecular function
Evidence codes: IEA electronic annotation

Binding to GDP, guanosine 5'-diphosphate.

Genes annotated directly: enables, IEA (4):
- RHO1 (Rho family GTPase)
- CPAR2_206930 (decapping nuclease)
- RHB1 (putative GTPase)
- RAS1 (Ras family GTPase)

Identifier: GO:0019003
Parent terms: is a guanyl ribonucleotide binding; is a anion binding
